ornithine decarboxylase inhibitor activity
Mus musculus, Gene Ontology annotations

Binds to and stops, prevents or reduces the activity of ornithine decarboxylase.

Identifier: GO:0008073
Parent terms: is a enzyme inhibitor activity; is a ornithine decarboxylase regulator activity
Aspect: molecular function
Evidence codes: IBA biological aspect of ancestor; IDA direct assay; IEA electronic annotation; IGI genetic interaction; ISO sequence orthology; ISS sequence or structural similarity; TAS traceable author statement

Genes annotated directly (3):
- Oaz3 (ornithine decarboxylase antizyme 3): enables, IDA PMID:10781085; IGI with Odc1 PMID:16916800; IDA PMID:24967154; IEA; 2 more
- Oaz1 (ornithine decarboxylase antizyme 1): enables, IGI with Odc1 PMID:16916800; IDA PMID:24967154; TAS PMID:9210404; IEA; 2 more
- Oaz2 (ornithine decarboxylase antizyme 2): enables, IGI with Odc1 PMID:16916800; IEA; ISS; IBA; 1 more
